regulation of defecation
Bos taurus, Gene Ontology annotations

Any process that modulates the frequency, rate or extent of defecation.

Identifier: GO:2000292
Parent terms: is a regulation of digestive system process; is a regulation of excretion
Regulates: regulates defecation
Aspect: biological process
Evidence codes: IEA electronic annotation; ISS sequence or structural similarity

Genes annotated directly (1):
- DRD2 (dopamine receptor D2): involved in, IEA; ISS
